GLIPR2
Homo sapiens, Harmonizome dataset Pathway Commons Protein-Protein Interactions

GLI pathogenesis-related 2.  (NCBI Entrez Gene Database, 152007)

Link: http://www.ncbi.nlm.nih.gov/gene/152007
Set type: interacting protein
Association: protein-protein associations from low-throughput or high-throughput protein-protein interaction data
Measurement: association by data aggregation

Genes (97):
- AMMECR1L (AMMECR1 like)
- ANAPC15 (anaphase promoting complex subunit 15)
- ASXL1 (ASXL transcriptional regulator 1)
- AURKA (aurora kinase A)
- BECN1 (beclin 1)
- C1orf35 (chromosome 1 open reading frame 35)
- C8orf33 (chromosome 8 open reading frame 33)
- CALU (calumenin)
- CAV1 (caveolin 1)
- CCDC28A (coiled-coil domain containing 28A)
- CCNB3 (cyclin B3)
- CCNG1 (cyclin G1)
- CDV3 (CDV3 homolog)
- CLIP4 (CAP-Gly domain containing linker protein family member 4)
- CNOT8 (CCR4-NOT transcription complex subunit 8)
- CSNK2A2 (casein kinase 2 alpha 2)
- CTTN (cortactin)
- CYREN (cell cycle regulator of NHEJ)
- DDX55 (DEAD-box helicase 55)
- DENND6B (DENN domain containing 6B)
- DEXI (Dexi homolog)
- DNAJC8 (DnaJ heat shock protein family (Hsp40) member C8)
- DRAP1 (DR1 associated protein 1)
- DUX3 (double homeobox 3)
- DYNC1I1 (dynein cytoplasmic 1 intermediate chain 1)
- EBAG9 (estrogen receptor binding site associated antigen 9)
- EHHADH (enoyl-CoA hydratase and 3-hydroxyacyl CoA dehydrogenase)
- EIF1AY (eukaryotic translation initiation factor 1A Y-linked)
- ELAVL1 (ELAV like RNA binding protein 1)
- ELOF1 (elongation factor 1)
- EPB41L4A (erythrocyte membrane protein band 4.1 like 4A)
- FGF12 (fibroblast growth factor 12)
- FOS (Fos proto-oncogene, AP-1 transcription factor subunit)
- GARIN6 (golgi associated RAB2 interactor family member 6)
- GCC1 (GRIP and coiled-coil domain containing 1)
- HMGB2 (high mobility group box 2)
- HMGN3 (high mobility group nucleosomal binding domain 3)
- HRAS (HRas proto-oncogene, GTPase)
- HYCC2 (hyccin PI4KA lipid kinase complex subunit 2)
- IFRD2 (interferon related developmental regulator 2)
- INTS3 (integrator complex subunit 3)
- IPPK (inositol-pentakisphosphate 2-kinase)
- KANSL2 (KAT8 regulatory NSL complex subunit 2)
- KDM4D (lysine demethylase 4D)
- KLF3 (KLF transcription factor 3)
- MAP2 (microtubule associated protein 2)
- MAPKAPK3 (MAPK activated protein kinase 3)
- MAPKAPK5 (MAPK activated protein kinase 5)
- MSL3 (MSL complex subunit 3)
- NCBP3 (nuclear cap binding subunit 3)
- NOC2L (NOC2 like nucleolar associated transcriptional repressor)
- NOL7 (nucleolar protein 7)
- NOP16 (NOP16 nucleolar protein)
- NOPCHAP1 (NOP protein chaperone 1)
- NR4A1 (nuclear receptor subfamily 4 group A member 1)
- OTUD6B (OTU deubiquitinase 6B)
- PCLO (piccolo presynaptic cytomatrix protein)
- PDAP1 (PDGFA associated protein 1)
- PIN4 (peptidylprolyl cis/trans isomerase, NIMA-interacting 4)
- POLB (DNA polymerase beta)
- PPARG (peroxisome proliferator activated receptor gamma)
- PPP2R3B (protein phosphatase 2 regulatory subunit B''beta)
- PRR15 (proline rich 15)
- PSMD4 (proteasome 26S subunit ubiquitin receptor, non-ATPase 4)
- RABEPK (Rab9 effector protein with kelch motifs)
- RAD51AP1 (RAD51 associated protein 1)
- RPL22 (ribosomal protein L22)
- RPL23A (ribosomal protein L23a)
- RPL29 (ribosomal protein L29)
- RPL30 (ribosomal protein L30)
- RPL39L (ribosomal protein L39 like)
- RPS28 (ribosomal protein S28)
- SART3 (spliceosome associated factor 3, U4/U6 recycling protein)
- SERTAD1 (SERTA domain containing 1)
- SLAIN2 (SLAIN family member 2)
- SPACA9 (sperm acrosome associated 9)
- SPANXN4 (SPANX family member N4)
- SPC24 (SPC24 component of NDC80 kinetochore complex)
- SPRR4 (small proline rich protein 4)
- SRP19 (signal recognition particle 19)
- SRSF5 (serine and arginine rich splicing factor 5)
- SRSF9 (serine and arginine rich splicing factor 9)
- SUPT16H (SPT16 homolog, facilitates chromatin remodeling subunit)
- SVIL (supervillin)
- TBC1D22B (TBC1 domain family member 22B)
- TERF1 (telomeric repeat binding factor 1)
- TMA7 (translation machinery associated 7 homolog)
- TMEM252 (transmembrane protein 252)
- TRIM44 (TRIM family member 44)
- TTLL7 (tubulin tyrosine ligase like 7)
- UBC (ubiquitin C)
- UBD (ubiquitin like modifier D)
- UBE2S (ubiquitin conjugating enzyme E2 S)
- VCY (variable charge Y-linked)
- VRK1 (VRK serine/threonine kinase 1)
- WDR5 (WD repeat domain 5)
- ZNF239 (zinc finger protein 239)
